Organism: Homo sapiens
Source: Human Phenotype Ontology gene annotations

Genes with this phenotype in their diseases (4):
- VHL (von Hippel-Lindau tumor suppressor): Chuvash polycythemia (OMIM:263400, 7/9)
- EPO (erythropoietin): erythrocytosis, familial, 5 (OMIM:617907)
- EPAS1 (endothelial PAS domain protein 1): erythrocytosis, familial, 4 (OMIM:611783, 6/6)
- KLF1 (KLF transcription factor 1): congenital dyserythropoietic anemia type IVb (OMIM:620969, 3/3)

Phenotype: Elevated circulating erythropoietin concentration
Increased concentration of erythropoietin in the blood circulation. Erythropoietin is a glycoprotein hormone produced by the peritubular cells of the kidney that stimulates red blood cell production.
Identifier: HP:0033644
Synonyms: Elevated circulating erythropoietin
Parent terms: is a Abnormal circulating erythropoietin concentration
